# facial nerve disease

Organism: Homo sapiens
Source: Alliance of Genome Resources disease annotations
Evidence codes: IEA electronic annotation

A cranial nerve disease that is located in the facial nerve (seventh cranial nerve.

Associated genes (10):
- ADCYAP1 (adenylate cyclase activating polypeptide 1): marker via orthology, IEA based on Adcyap1 (Rno)
- ATF2 (activating transcription factor 2): marker via orthology, IEA based on Atf2 (Rno)
- CD59 (CD59 molecule (CD59 blood group)): marker via orthology, IEA based on Cd59b (Rno)
- CLU (clusterin): marker via orthology, IEA based on Clu (Rno)
- CSF1 (colony stimulating factor 1): marker via orthology, IEA based on Csf1 (Rno)
- GFRA1 (GDNF family receptor alpha 1): marker via orthology, IEA based on Gfra1 (Rno)
- HGF (hepatocyte growth factor): implicated via orthology, IEA based on Hgf (Rno)
- MT3 (metallothionein 3): implicated via orthology, IEA based on Mt3 (Rno)
- NDUFA5 (NADH:ubiquinone oxidoreductase subunit A5): marker via orthology, IEA based on Ndufa5 (Rno)
- RET (ret proto-oncogene): marker via orthology, IEA based on Ret (Rno)

Further genes annotated to more specific terms (21):
- BDNF (brain derived neurotrophic factor)
- CDK5 (cyclin dependent kinase 5)
- CDK5R1 (cyclin dependent kinase 5 regulatory subunit 1)
- GABRG1 (gamma-aminobutyric acid type A receptor subunit gamma1)
- HLA-A (major histocompatibility complex, class I, A)
- MIR125A (microRNA 125a)
- MYMK (myomaker, myoblast fusion factor)
- MYMX (myomixer, myoblast fusion factor)
- NTRK2 (neurotrophic receptor tyrosine kinase 2)
- PPIA (peptidylprolyl isomerase A)
- TP53 (tumor protein p53)
- TUBB (tubulin beta class I)
- TUBB1 (tubulin beta 1 class VI)
- TUBB2A (tubulin beta 2A class IIa)
- TUBB2B (tubulin beta 2B class IIb)
- TUBB3 (tubulin beta 3 class III)
- TUBB4A (tubulin beta 4A class IVa)
- TUBB4B (tubulin beta 4B class IVb)
- TUBB6 (tubulin beta 6 class V)
- TUBB8 (tubulin beta 8 class VIII)
- TUBB8B (tubulin beta 8B)

Identifier: DOID:1756
Synonyms: acquired facial neuropathy; cranial nerve VII diseases; cranial nerve VII disorders; Facial Myokymia; Facial Myokymias; facial nerve diseases
Parent terms: is a mouth disease; is a cranial nerve disease
Child terms with annotated genes: Moebius syndrome (2); facial neuralgia (7); facial paralysis (11); Melkersson-Rosenthal syndrome (1)
